Signature: Breast_Treff04_32genes_HMGA1
Species: Homo sapiens
Database: GeneSigDB
Description: Table 1. Genes regulated by HMGA1 with greater than twofold change in the expression in three replicate data sets
Tissue: Breast
Study organism: Human
Platform: affy_U133A
Source paper: PMID 14737112, Table11

Genes (29):
PMEPA1, HMGA1, CEACAM7, RPLP2, SLC7A5, INSIG1, TYRP1, ASS1, S100A9, DHRS2, N4BP3, MEF2A, CPE, TGFB2, GABBR2, DPP7, ITPRID2, STOM, CAV1, TFPI, SGCE, APBB2, KAT6B, BLVRB, SEPTIN10,
PDE8A, TSKU, CAV2, KITLG
